GO term: RNA 5'-gamma-phosphate methyltransferase activity
Species: Homo sapiens
Database: Gene Ontology annotations
Description: Catalysis of the transfer of a methyl group from S-adenosyl-L-methionine to the 5'-gamma-phosphate in an RNA molecule.
Identifier: GO:1990276
Parent terms: is a O-methyltransferase activity; is a RNA methyltransferase activity; is a S-adenosylmethionine-dependent methyltransferase activity
Aspect: molecular function
Evidence codes: IDA direct assay

Genes annotated directly (1):
- MEPCE (methylphosphate capping enzyme): enables, IDA PMID:19906723; IDA (has input RNAcentral:URS0000734D8F_9606) PMID:28431135; IDA PMID:30559425
